Gene list: Increased Bone Mineral Content (MP:0010123)
Species: Mus musculus
Database: Enrichr library KOMP2 Mouse Phenotypes 2022
Set type: genes associated with a phenotype
Resource: https://www.mousephenotype.org/

Genes (233):
Adprs, Scarb2, Cisd2, Mettl25, Dgcr2, Sgsh, Atp6v1a, Sik1, Ckb, Leprot, Rhbdf2, Entpd1, Srcin1, Mlec, Adgra1, Bach1, Klhl42, Vwce, Fbxo11, Akt2, Shank2, Bcl11b, Slc25a18, Plekhm1, Hspb6,
B3galt2, Eef1b2, Tg, Elk4, Myh2, Afap1l2, Tmem127, Mas1, Bcl2l12, Atp13a3, Atxn7l2, Acbd5, Pde4dip, Hip1, Stx16, Lrrk1, Usp15, Asxl1, Sdhaf3, Marchf7, Erp44, Hpca, Safb2, Eif2b5, Gsto2,
Lingo2, Ankrd9, Ttll4, Clcf1, Ap1ar, Dscc1, Zzef1, Ankrd11, Fbn2, Frmd5, Cnot7, Hsf2bp, Angel1, Aldh2, Ap4e1, Atp6v0a1, Hgsnat, Arsj, Pcdh15, Bbs2, Map3k1, Pitpnm3, Ncoa1, Ptprd, Tns3,
Snap47, Cd300lg, Apcdd1, Disp3, Satb1, Pcsk5, Cramp1, Pxk, Unk, Meis1, Rhbdd1, Rbbp4, Phactr1, Fgl1, Rep15, Gda, Mpzl1, Sfrp2, Atp8b4, Tex261, Ndufa8, Ppp4r1, Rbm22, Hhatl, Mecom,
Ttc39b, Atxn7, Slc44a1, Ankub1, Tenm4, Cpne7, Emc3, Aph1a, Dock9, Fut4, Cwc22, Mep1a, Nup62, Atp8b2, Tlk2, Ablim1, Foxj3, Nadk, Zhx3, Mindy1, Osbpl3, Fnbp1l, Tmem106b, Ahcyl1, Secisbp2l,
Pcgf2, Atrn, Mturn, Snap29, Mysm1, Phex, Tbc1d2b, Prss50, Fam120a, Nrde2, Mast2, Gse1, Pttg1ip, Orc1, Clk1, Ctsh, Rspo1, Mrpl41, Far1, Cbx6, Rnf10, Mlx, Polr3a, Tmem42, Phf5a,
Thra, Efcab14, Prss56, Pmch, Ddx41, Ssh2, Dbn1, Rgs4, Mrps35, Tafa3, Babam2, Zbtb48, Sfrp1, Efr3b, Abitram, Pbx3, Hmx2, Cbr4, Zbtb45, Nr1d1, Wdr37, Setd3, Xylb, Nmnat1, Popdc1,
Myo7a, Sash1, Ninj2, Taar6, Nr0b1, Dop1b, Pgd, Gna11, Grin2d, Slc38a3, Syncrip, Txnl1, Emx1, Acp2, Ccnd2, Osm, Cdh23, Trnt1, Marchf9, Rnf169, Kcnj16, Gnb1, Stard3nl, Fbxo30, Ifnar1,
Cnr2, Adpgk, Hsd17b1, Haao, Thbs1, Col1a2, Cog4, Xbp1, Plcb4, Tmem108, Kdg4, Parvb, Dlg4, Tcf7l2, Trh, Arhgef16, Csmd3, Dguok, Gtpbp10, Nptn, Ush1c, Dhx40, Kif3b, Mgme1, Slc38a10,
Cul7, Mcam, Hoxa10, Tmem248, Kmt2c, Mettl24, Dap, Trpc3
